Organism: Homo sapiens
Source: Probes & Drugs

Targets (5):
- PARP1 (poly(ADP-ribose) polymerase 1): biochemical pActivity 7.35
- FFP: biochemical pActivity 4.4
- THRB (thyroid hormone receptor beta): biochemical pActivity 8.8
- TNKS2 (tankyrase 2): biochemical pActivity 7.35
- TNKS (tankyrase): biochemical pActivity 6.39

Compound: EB-47
